# Canavan Disease

Organism: Homo sapiens
Source: SMPDB, Enrichment Map gene sets

Genes (14):
ABAT, DARS1, ADSL, IL4I1, ASNS, CAD, ADSS1, ASS1, ASL, GAD1, ASPA, ASRGL1, NARS1, DDO

Identifier: SMP0000175
